Relations of Saccharomyces cerevisiae MRM2 in curated interaction databases, through Pathway Commons

MRM2 interacts with CCR4 (BioGRID) [PMID 29158339]; NAB2 (BioGRID) [PMID 19840948]; SSA2 (IntAct) [PMID 19536198].